apterous-expressing neuron of the lateral cluster of the thorax Ap1
Drosophila melanogaster, FlyBase phenotype annotations (phenotypic class, or the anatomical structure affected)

Apterous-expressing neuron of the lateral cluster that expresses Nplp1 and is the first neuron of the cluster to be generated, at embryonic stage 13 (Baumgardt et al., 2007; Baumgardt et al., 2009).

Identifier: FBbt:00110869
Synonyms: Ap1 neuron; Ap1/Nplp1 neuron; Tv1 neuron; Tvb neuron
Parent terms: is a larval neurosecretory neuron; is a apterous-expressing neuron of the lateral cluster of the thorax

Genes whose perturbation gives this phenotype (1):
- nab (nab): nab<R52> (ectopic) PMID:22241838
